Organism: Homo sapiens
Source: LncTarD

Positively regulated targets (1):
- HOMER3 (homer scaffold protein 3): Hepatocellular carcinoma, WNT/beta-catenin signaling pathway(+);cell proliferation(+);cell migration(+);cell invasion(+);apoptosis process(-); PMID 34815380

Regulator (lncRNA or gene): HOMER3-AS1 (HOMER3 antisense RNA 1)
